# SOX18 (SRY-box transcription factor 18)

Organism: Homo sapiens
Source: ChEA3 tissue library, other lower GI
Content: genes co-expressed with the factor in samples of this tissue

Co-expressed genes (300):
VWA1, BOP1, CYB561A3, TRAPPC5, GTF2F1, LDLRAD2, PDCD11, HSPB1, RAB13, KRI1, TCF25, MRPL41, PSME2, HYAL2, AIRIM, ABHD1, SSBP4, RPS15, TADA3, SFI1, MRPS12, SFSWAP, REXO4, GNB2, PDAP1,
UBXN6, ENG, PI4KB, SELENOW, CDC37, RPS9, DRG2, COPS6, RRAS, AC016739.2, METRN, GPR137, HNRNPM, CST3, VPS35L, GGT5, RPS12, INO80B, CCDC85B, RPS28, LYAR, PSMB10, ATP5F1D, THOC6, SH3BGRL3,
CENPB, ZNHIT1, METTL26, POLR1C, GUK1, PSME1, RPL29, SYF2, AURKAIP1, POLR2L, GADD45GIP1, PGLS, RNH1, SSNA1, ANTKMT, ELOB, RBM10, TRMT1, TRUB2, NDUFS7, METAP2, DDX41, MTG2, SURF6, SPPL2B,
COX5B, RPL36, PSMG4, C8orf82, FAU, ISY1, EIF5B, ID3, VPS28, CLPP, FAM89B, FKBP2, DDX27, RPL28, APRT, ROBO4, STUB1, ORAI2, FLT3LG, MRPS5, NDUFB10, LRFN4, BSG, RNF7, COX4I1,
COQ4, RPS2, TIMM44, ABHD14A, PFDN2, FAAP20, PQBP1, NAA38, MSRB2, VARS1, NDUFS5, DMWD, ABCF1, ATP5MC1, SH2D3C, EIF3CL, RABEPK, ARF5, UBXN11, CCDC12, IGFLR1, SPSB3, NDUFB7, OTUB1, PFDN5,
TMA16, CLPTM1L, RRP1, ID1, CENPBD2P, TRMT61A, RNASEH2C, DDX49, PDCD5, CCDC137, ATAD3C, PPP1R14A, RPL37, TIMM50, FBXL18, WDR13, EIF2S2, RPL27A, WBP4, SLC19A1, ATP5MF, EIF3G, CHRNB1, CWC25, DDX51,
TBL3, LTBR, TUBGCP2, PSMG3, PHPT1, SAMD11, COPE, PNKP, CFD, C12orf57, NME3, NAGK, NRDE2, RPL34, LSM7, POLRMT, GP1BB, SSR4, UQCRQ, DDX56, SNRNP27, BCAP31, TCEANC2, RPS21, MRTO4,
NDUFA11, MRPL52, KRTCAP2, RP11-36C20.1, OST4, NDUFB8, C12orf43, MRPS21, NDUFV3, EGFL8, HARS1, SHARPIN, NSUN5P2, CTD-2192J16.22, BRD4, MPLKIP, RFX1, NAA10, COX6C, EIF4E2, MCRS1, HSPBP1, RASIP1, S100A16, RP11-644F5.10,
EEF1D, SNRPA, KCNK6, TMA7, IFITM2, CHID1, ASCC2, NDUFA13, VAMP5, RMND5B, UQCR11, SNRNP35, AUP1, PARK7, SNX22, UBL7, SNX17, REX1BD, YJU2B, G6PC3, TBCA, GPATCH4, RABAC1, TRIM47, RP11-628J14.1,
CXXC5, FIS1, DDIT3, RPL18, SNU13, MAF1, SHROOM1, NSRP1, RPS19, MRPL12, RPL19, NDUFAF3, NDUFA3, MMACHC, RPF1, ZBTB3, EMX2, TCEAL3, FLYWCH2, UQCC2, DPM2, NDUFA2, PLAC9, DPP7, U47924.6,
FSAF1, NUDC, INAFM1, C19orf25, TRMT112, ENTR1, SART1, TMEM175, NAT14, PODNL1, MTCO2P22, PRPF6, TIMM8B, RPL36AL, PSMD14, CHCHD2, TMSB4XP4, ADRM1, SNCG, NDUFB11, MRPS16, NDUFS8, ARFGAP2, TIMM13, PPP1R14B,
PET100, MROH8, MRPS7, AATF, TRIOBP, IFITM3, NR2C2AP, WDR45, FASTKD4, MRPS18B, ROMO1, RBM8A, MVD, YBEY, FAM133B, RPL23A, YIPF2, NDUFB9, EDF1, DYNC1I2, CISD3, C2orf68, RELA, NKAP, IDH3G
